GO term: volume-sensitive chloride channel activity
Species: Xenopus laevis
Database: Gene Ontology annotations
Description: Enables the transmembrane transfer of a chloride ion by a volume-sensitive channel. A volume-sensitive channel is a channel that responds to changes in the volume of a cell.
Identifier: GO:0072320
Parent terms: is a volume-sensitive anion channel activity; is a chloride channel activity
Aspect: molecular function
Evidence codes: ISS sequence or structural similarity

Genes annotated directly: enables, ISS (4):
ttyh1.L, ttyh1.S, ttyh2.S, ttyh3.S
